GO term: negative regulation of platelet aggregation
Species: Xenopus laevis
Database: Gene Ontology annotations
Description: Any process that decreases the rate, frequency or extent of platelet aggregation. Platelet aggregation is the adhesion of one platelet to one or more other platelets via adhesion molecules.
Identifier: GO:0090331
Parent terms: is a negative regulation of platelet activation; is a negative regulation of homotypic cell-cell adhesion; is a regulation of platelet aggregation
Regulates: negatively regulates platelet aggregation
Aspect: biological process
Evidence codes: IEA electronic annotation

Genes annotated directly (2):
- tmx1.L (thioredoxin-related transmembrane protein 1 L homeolog): acts upstream of or within, IEA
- tmx1.S (thioredoxin-related transmembrane protein 1 S homeolog): acts upstream of or within, IEA
